regulation of collagen biosynthetic process
Danio rerio, FishEnrichr library Phenotype GeneRIF Predicted zscore

Set type: genes predicted for the term from their co-expression with genes already linked to it

Genes (104):
col1a1b col11a2 cavin1b grhl1 col1a2 anxa3a lama5 plod1a angptl2b ism1 tgfb3 loxl3b cfl1l ltbp3 boc notch2 mdka itgb3a myh9a sp9 sox9a frem3 prdm5 mmp14b hapln1a
itgav piezo1 cav1 fbn3 col4a6 adgrg6 kremen1 vgll4b notch3 thbs4b ntn2 slit3 pax9 dlx3b ptch2 yap1 wnt5b sfrp2 sdc2 lum krt8 fgfr1a wls mmp11a foxc1a
bhlha9 vwa2 col12a1b loxa jupa erbb3a lamb1a tfap2c aqp3a ackr3b mmp14a znf503 net1 itga8 col18a1a gpc4 cd2ap jag1b col1a1a itga6b adgra2 pdgfrb fzd2 pdgfra mmp15a
twist3 col4a5 spint1a smyhc1 ajuba myhz2 serpinh1b foxc1b sparc creb3l2 fn1a hmcn2 egfl6 cdon vclb itgb1a col10a1a mmp2 and1 lrp5 and2 tfap2a fras1 tp63 ephb4b
frem2a fgfr2 bmp2a enpp2
